# nucleoplasm

Organism: Bos taurus
Source: Gene Ontology annotations
Aspect: cellular component
Further genes annotated only to more specific terms: 334
Evidence codes: IBA biological aspect of ancestor; IDA direct assay; IEA electronic annotation; ISS sequence or structural similarity; TAS traceable author statement

That part of the nuclear content other than the chromosomes or the nucleolus.

Genes annotated directly (13):
- CASC3 (CASC3 exon junction complex subunit): is active in, IEA
- DDB1 (damage specific DNA binding protein 1): located in, IDA PMID:22542975
- DHX9 (DExH-box helicase 9): located in, IEA; ISS | part of, IEA
- HNRNPH2 (heterogeneous nuclear ribonucleoprotein H2): is active in, IBA | located in, ISS; IEA
- NAPEPLD (N-acyl phosphatidylethanolamine phospholipase D): located in, IDA PMID:25684574; IEA
- NUCLEOLIN (nucleolin multifunctional protein): located in, IEA | part of, IEA
- NUP98 (nucleoporin 98 and 96 precursor): located in, IEA | part of, IEA
- OARD1 (O-acyl-ADP-ribose deacylase 1): is active in, IBA | located in, ISS; IEA
- P62803: located in, TAS
- PIAS1 (protein inhibitor of activated STAT 1): is active in, IEA
- RNGTT (RNA guanylyltransferase and 5'-phosphatase): is active in, IEA
- SHQ1 (SHQ1, H/ACA ribonucleoprotein assembly factor): is active in, IBA | located in, ISS; IEA
- TRIM28 (tripartite motif containing 28): located in, TAS; IEA

Genes annotated directly: is active in, IEA | located in, IEA (5):
FUS, MLXIPL, RNMT, POLR2A, MYG1

Genes annotated directly: located in, IEA (1601):
A0A3Q1M2Z2 A0AAA9RYL9 A0AAA9S1D1 A0AAA9SIT7 A0AAA9SKG6 A0AAA9SSU7 A0AAA9SVB1 A0AAA9SXC3 A0AAA9TE47 A0AAA9TJD5 A0AAF6Z7L1 A0ABI0NUH6 ABCA6 ABCF1 ABHD14B ABI2 ABL1 ABTB3 ACD ACIN1 ACSS2 ACTL6A ADARB1 ADARB2 ADAT1
ADPRS AEBP2 AFF3 AGTPBP1 AHDC1 AIRIM AK9 AKIP1 AKNA AKT1 ALDH1A3 ALKBH1 ALKBH2 ALKBH5 ALOX5 ALX1 ALX4 ANAPC2 ANKRD1 ANKRD10 ANKRD11 ANKRD17 ANKRD23 ANKRD37 ANKRD61
ANKS1B ANXA1 ANXA11 AP5Z1 APPBP2 APTX AQR ARB2A ARFGEF1 ARID3A ARID3B ARID4A ARIH2 ARL2 ARL2BP ARNT2 ARPC2 ASF1A ASF1B ASH2L ASNA1 ASPSCR1 ASXL2 ATAD2 ATAD2B
ATE1 ATF2 ATF5 ATF6 ATF6B ATF7IP ATN1 ATOH7 ATR ATRIP ATXN1 ATXN1L AURKB AXIN1 BABAM1 BAG1 BAG3 BAG6 BAHD1 BANP BAP1 BARD1 BAZ1B BBX BCL11A
BCL11B BCL3 BCL7A BCL7B BCL7C BCLAF1 BCORL1 BIRC7 BLM BLZF1 BMAL1 BMS1 BNC1 BOP1 BPTF BRCA1 BRCA2 BRCC3 BRD3 BRD7 BRIP1 BRMS1 BRMS1L BRPF1 BTAF1
BUB1 BUD13 BYSL C11H2orf42 C18H19orf84 C7H5orf24 CABIN1 CACTIN CAMK4 CAMKK1 CAMKK2 CAMKMT CAMTA2 CARM1 CASP14 CASZ1 CBLL1 CBX2 CBX4 CBX6 CBX7 CC2D1B CCDC12 CCDC137 CCDC174
CCDC51 CCDC62 CCDC86 CCDC97 CCNA2 CCND3 CCNDBP1 CCNE1 CCNL1 CCNL2 CCNT1 CD274 CDC40 CDC45 CDC5L CDC73 CDCA2 CDCA4 CDCA7 CDK11 CDK12 CDK19 CDK20 CDK5 CDK5R1
CDKL1 CDKL2 CDKN1A CDKN2A CDKN2AIP CDKN2D CDT1 CEBPA CEBPB CEBPE CEBPG CEBPZ CELF1 CENPB CENPC CENPO CENPP CENPT CEP164 CEP350 CERS3 CERS4 CERT1 CETN1 CETN2
CFAP20 CFLAR CGGBP1 CHD3 CHD4 CHD5 CHD7 CHD8 CHD9 CHEK1 CHEK2 CHML CHP2 CHTF18 CHTOP CIAPIN1 CIB1 CIC CIRBP CITED2 CLK1 CLK2 CLOCK CLP1 CLSPN
CNOT7 COIL COMMD1 COPRS COPS3 COPS6 COPS7A COPS8 CPSF1 CPSF7 CRABP2 CREB3L2 CREBBP CREBRF CRKL CRTC2 CRTC3 CRY1 CRYAA CSE1L CSNK2B CSTF3 CTC1 CTDP1 CTNNBL1
CTR9 CUEDC2 CUL2 CUL3 CUL4B CUTC CUX1 CXXC1 CXXC5 DACH1 DACT1 DAG1 DAXX DAZAP1 DCAF1 DCAF11 DCAF17 DCAF8 DCK DCLRE1B DCLRE1C DCTPP1 DCUN1D3 DDB2 DDX19A
DDX20 DDX21 DDX23 DDX41 DDX49 DDX5 DDX59 DEAF1 DEK DENND2C DERA DERPC DGCR8 DHX16 DHX36 DHX38 DHX8 DIMT1 DIS3 DLD DLST DNAJB1 DNAJB4 DNAJC7 DNAJC8
DNAJC9 DND1 DNMT3A DNTT DNTTIP2 DOCK10 DOK7 DPH1 DPH3 DPY30 DRG1 DROSHA DSCC1 DTL DUSP10 DUSP11 DUSP12 DUSP16 DUSP18 DUSP2 DYRK1A DYRK1B DYRK2 E2F1 E2F3
E2F4 E2F5 E4F1 EAF1 EAF2 EAPP ECD ECSIT ECT2 EDC4 EED EEF1AKMT2 EFCAB6 EFNB2 EFTUD2 EGR3 EHMT1 EIF3L EIF4A3 EIPR1 ELAC1 ELAC2 ELAVL1 ELF3 ELK1
ELK3 ELK4 ELL ELOA EMSY EN1 EN2 ENTREP3 ENY2 EP300 EPB41L2 EPOP ERBB2 ERCC1 ERCC3 ERCC4 ERCC6 ERCC6L2 ERF ERGIC1 ESPL1 ESR2 ESRP2 ESRRB ETAA1
ETS1 ETV5 EWSR1 EXO1 EXO5 EXOSC10 EXOSC2 EXOSC3 EXOSC4 F1MNS7 F1N3X9 F6R8Z4 FADD FAF1 FAHD1 FAM114A1 FAM133B FAM222B FAM32A FAM47E FAM50A FANCA FANCD2 FANCE FANCF
FANCI FANCM FANK1 FARSB FBXL17 FBXO11 FBXO28 FBXO45 FBXO5 FBXW7 FCHO1 FEM1A FEM1C FEN1 FEZF1 FGF1 FGF2 FMN1 FNBP4 FOS FOSB FOSL1 FOSL2 FOXA2 FOXA3
FOXC1 FOXC2 FOXF2 FOXJ2 FOXK1 FOXL2 FOXM1 FOXN2 FOXO3 FOXP3 FOXP4 FOXR2 FRK FSTL3 FUBP1 FYRD1 FZR1 G3X834 GABPB2 GATA1 GATA2 GATA6 GATAD2A GCC2 GEMIN5
GEMIN6 GEMIN7 GFI1B GID8 GINS3 GLI2 GLIS1 GLRX2 GLYR1 GMEB1 GNL3 GON7 GPATCH3 GPER1 GPKOW GPS1 GPS2 GRHL1 GRHL2 GSDMD GSK3B GTF2A1 GTF2A1L GTF2A2 GTF2E2
GTF2F1 GTF2H1 GTF2IRD1 GTF3C1 GTF3C2 GTF3C3 GTF3C4 GTF3C5 GTF3C6 H1-1 H1-2 H2AC20 H2AC21 H2AZ1 H3-4 HAND1 HAND2 HASPIN HAT1 HCFC1 HDAC1 HDAC10 HDAC2 HDAC3 HDGFL2
HDGFL3 HECTD1 HELB HES1 HEY1 HEY2 HEYL HIF1A HIF1AN HINFP HIPK1 HIPK2 HIPK3 HIRIP3 HIVEP1 HIVEP2 HLTF HMGB2 HMGN5 HNF4A HNRNPA1 HNRNPA2B1 HNRNPD HNRNPDL HNRNPH1
HNRNPH3 HNRNPK HNRNPM HNRNPR HNRNPUL1 HNRNPUL2 HOMEZ HORMAD2 HOXA10 HOXA11 HOXA13 HOXA3 HOXA7 HOXB1 HOXB13 HOXB2 HOXB5 HOXB6 HOXB7 HOXB8 HOXB9 HOXC11 HOXC5 HOXC8 HOXC9
HOXD1 HOXD11 HOXD3 HOXD9 HPSE HR HRAS HSF2BP HSPB2 HSPB8 HSPB9 HTR2B HTT HYPK ICE1 ID3 ID4 IFI35 IGHMBP2 IL15 ILF2 ILF3 IMP4 INAVA INCENP
ING3 ING4 INKA2 INO80B INO80C INO80E INTS11 INTS13 INTS3 INTS6 IP6K2 IPO11 IPO7 IPO9 IRAK1 IRF2BP2 IRF4 IRF7 IRF8 ISX ITFG2 ITPR3 ITSN1 JADE1 JADE2
JAK2 JARID2 JAZF1 JPH1 JPT1 JUN JUNB JUND KANSL3 KAT2B KAT5 KAT8 KAZN KCTD10 KCTD13 KDM1A KDM1B KDM2A KDM3B KDM4A KDM4B KDM5A KDM5B KDM6B KHDC4
KHDRBS3 KHSRP KIAA1143 KIF18B KIF20B KIF23 KIF2A KIN KLF16 KLF3 KLF6 KLF8 KLF9 KLHDC2 KLHL8 KLK6 KMT2A KMT2C KMT2D KMT2E KMT5B KMT5C KNL1 KPNA4 KPNB1
KRT8 L3MBTL1 L3MBTL3 LANCL2 LARP7 LEF1 LEO1 LIG1 LIG3 LIG4 LIMD1 LIMK2 LIN37 LITAF LMNA LMNB1 LOC100140915 LOC100296121 LOC100847190 LOC101906569 LOC112442214 LOC132342105 LOC132342110 LOC132342720 LOC507930
LOC509805 LOC515823 LOC534630 LOC781679 LOC790009 LOXL2 LRIF1 LRMDA LRRC32 LRRC42 LRWD1 LSG1 LSM10 LSM11 LUC7L2 LYAR LYST MAB21L2 MACROD2 MACROH2A1 MAD1L1 MAD2L2 MAFF MAFK MAGOH
MAP1S MAP3K2 MAPK3 MAPK7 MAPKAP1 MAPKAPK3 MAU2 MAZ MBD2 MBD3 MBD5 MBD6 MBIP MBNL2 MBTD1 MCIDAS MCM2 MCM3AP MCM5 MCM6 MCM8 MCMBP MCRS1 MDC1 MDM2
MDN1 MED1 MED10 MED16 MED21 MED26 MED27 MED4 MED7 MED9 MEF2A MEF2D MEIS1 MESP1 METTL1 METTL14 METTL16 METTL17 METTL3 MFAP1 MFAP3L MIDEAS MIER1 MIOS MKLN1
MKNK1 MLH1 MLLT10 MLLT3 MLX MMACHC MMS19 MNAT1 MNT MOB1B MOB2 MORC2 MORC3 MORC4 MPG MRGBP MRTFA MSC MSH2 MSL1 MSRB1 MTREX MUTYH MYB MYBL1
MYCL MYCN MYF5 MYO18B MYO1C MYO5C MYO6 MYOG MYPN NAA11 NAA40 NAIF1 NANOG NANOS3 NAP1L4 NBN NCAPD2 NCAPG2 NCAPH NCAPH2 NCBP1 NCKIPSD NCOA2 NCOA3 NCOA5
NDC80 NEDD4 NEDD9 NEIL1 NEK11 NEK2 NEK6 NEK7 NELFA NELFB NELFCD NEUROD4 NF2 NFAT5 NFATC1 NFATC3 NFE2L2 NFIA NFIC NFIX NFKB2 NFKBIE NFKBIL1 NFS1 NFX1
NFYA NHLRC1 NIBAN2 NIFK NIPBL NKAP NKRF NKX3-1 NLRP1 NMD3 NMNAT1 NMRAL1 NOC3L NOL3 NOL4 NOP14 NOP53 NOP56 NOP58 NOSIP NOTCH2 NOTCH3 NOTCH4 NOVA1 NPAS3
NPAS4 NPAT NPLOC4 NR0B2 NR1H4 NR1I2 NR1I3 NR2C1 NR2C2AP NR2E1 NR3C1 NR5A1 NRCAM NRDE2 NRIP1 NRL NSD1 NSD2 NSD3 NSMCE1 NSMCE2 NSMCE4A NSMF NSRP1 NTMT1
NUAK1 NUDT16 NUDT18 NUFIP1 NUFIP2 NUP37 NUP43 NUP62 NVL NXF1 NXF2 NXT1 OAZ3 ODAM OGG1 OGT OLFM2 OLFM4 ONECUT1 ONECUT3 ORAI2 ORC1 ORC2 ORC3 ORC5
ORC6 OSGEP PABPN1 PAF1 PAK2 PALM PAPOLA PAPOLG PARG PARK7 PARP11 PARP2 PARP9 PAX2 PAX3 PAX5 PAXX PBX1 PCF11 PCGF1 PCGF2 PCGF3 PCGF5 PCID2 PCIF1
PCNA PDCL3 PDIK1L PDS5B PDX1 PER1 PER2 PES1 PFDN2 PFKFB3 PGAP6 PGBDF PGLS PHAX PHC1 PHC3 PHF1 PHF12 PHF13 PHF20 PHF20L1 PHF21A PHF23 PHF6 PHF7
PHOX2A PHOX2B PHYHIP PIAS3 PIAS4 PIF1 PIK3C2A PIK3CB PIMREG PIP4K2B PIP5K1A PIP5K1C PIWIL4 PKNOX2 PLAG1 PLCZ1 PLEKHA1 PLEKHA7 PLEKHA8 PLEKHG1 PLPPR1 PLRG1 PM20D2 PMS2 PNKP
PNRC2 POGK POGLUT2 POGZ POLA1 POLD1 POLE POLE2 POLE4 POLH POLN POLQ POLR1C POLR1G POLR1H POLR2B POLR2C POLR2E POLR2G POLR2H POLR2I POLR2K POLR2L POLR3A POLR3C
POLR3D POLR3E POLR3F POP5 POR POT1 POU2F3 POU3F3 POU4F3 PPID PPIL4 PPM1D PPP1CA PPP1CB PPP1CC PPP1R13B PPP1R26 PPP1R8 PPP1R9B PPP2R3C PPP2R5C PPP2R5D PPP4C PPP4R2 PRC1
PRDM10 PRDM14 PRDM16 PRDM2 PRDM5 PRDM8 PRDM9 PRKCB PRKD2 PRMT1 PRMT5 PRMT6 PRMT7 PROX1 PRPF19 PRPF31 PRPF38A PRPF6 PRR7 PRRC2A PSMA1 PSMA6 PSMB1 PSMB2 PSMB4
PSMB5 PSMB7 PSMB8 PSMC3IP PSMC4 PSMD3 PSME3 PTBP1 PTK6 PTMA PTOV1 PTPN14 PTPN2 PTPN23 PUF60 PUM1 PUM3 PURB PWWP2A PYCARD PYM1 QRICH1 QSOX2 R3HDM2 RAB34
RAC1 RAD17 RAD18 RAD21 RAD50 RAD51C RAD54L RAE1 RAG1 RAG2 RAI1 RALBP1 RALY RANBP2 RANBP9 RARG RASSF2 RAVER1 RB1 RBAK RBBP4 RBBP5 RBBP9 RBL1 RBM11
RBM14 RBM15 RBM15B RBM17 RBM18 RBM19 RBM22 RBM26 RBM27 RBM3 RBM38 RBM45 RBMX2 RCC1 RCOR1 RCOR3 RDH14 RECQL RECQL4 RECQL5 REPIN1 RERE REXO1 REXO4 RFC1
RFC4 RFWD3 RFX5 RGS12 RIF1 RIMOC1 RIOX1 RMI1 RMND5A RMP64 RNASEH2A RNF111 RNF14 RNF2 RNF208 RNF220 RNF34 RNF40 RNF7 RNH1 RNPC3 RORB RPA3 RPL23 RPL27
RPP25 RPRD1A RPRD1B RPS19BP1 RPS6KA1 RPS6KA4 RRAGC RRAGD RRM2 RRP1B RRP36 RRP8 RSF1 RTEL1 RTF1 RTF2 RTRAF RUVBL1 RUVBL2 RXRA RXRB RYBP S100B SALL1 SAP18
SAP30 SAP30L SAPCD2 SART1 SART3 SBDS SCAF11 SCAF4 SCAF8 SCAI SCAPER SCEL SCNM1 SCRIB SCRN2 SCX SDCBP SEC14L2 SENP6 SENP7 SERGEF SET SETD5 SETDB1 SETDB2
SETX SF1 SF3A1 SF3A2 SF3B3 SF3B5 SFMBT2 SFPQ SFR1 SH3D19 SH3RF3 SHC3 SHFL SIAH2 SIM2 SIN3A SIRT2 SIRT6 SIRT7 SIVA1 SIX1 SIX2 SIX5 SKAP2 SKIC3
SKIL SKP2 SLC34A2 SLC4A1AP SLF2 SLTM SLX4 SMAD1 SMAD2 SMAD3 SMAD5 SMAD7 SMARCA1 SMARCA2 SMARCA4 SMARCA5 SMARCB1 SMARCC1 SMARCC2 SMARCD1 SMARCD2 SMARCD3 SMC1B SMC2 SMCR8
SMNDC1 SMU1 SNAI1 SNAI2 SNAPC3 SNAPC5 SNF8 SNIP1 SNRNP200 SNRNP70 SNRPA SNRPB SNUPN SNW1 SOCS1 SOX10 SOX12 SOX8 SOX9 SP1 SP110 SP4 SP6 SPAG7 SPAST
SPC24 SPHK2 SPRED1 SPRTN SPTY2D1 SRCAP SREBF1 SREBF2 SRF SRP19 SRPK1 SRPK2 SRSF10 SRSF12 SRSF2 SRSF5 SRSF7 SS18L1 SSBP2 SSRP1 ST7 STAC3 STAG1 STAG2 STAMBP
STAT3 STAT6 STEEP1 STK11 STK17B STK35 STK40 STOX1 STRADB SUB1 SUDS3 SUFU SUPT16H SUPT7L SURF6 SUV39H1 SV2C SWI5 SYAP1 SYCP2L SYMPK SYNCRIP SYNE2 SYVN1 TAB2
TACC2 TADA1 TADA3 TAF15 TAF1C TAF3 TAF4 TAF4B TAF5 TAF6 TAF6L TAF9 TAL1 TAOK2 TARBP2 TASL TASOR TASOR2 TATDN1 TBK1 TBL1XR1 TBPL1 TCEA2 TCEAL7 TCERG1
TCF12 TCF15 TCF20 TCF21 TCF7 TCF7L1 TCFL5 TCL1A TDG TDP1 TDP2 TDRD3 TEN1 TENT4A TENT5C TERF1 TERF2IP TERT TESC TESK2 TET1 TET2 TEX10 TFAP2C TFDP2
TFE3 TFEC TFPT TGIF1 THAP1 THAP8 THOC1 THOC3 THOC5 THOC6 THRAP3 TIA1 TIAL1 TIAM2 TICRR TIMELESS TIMM50 TJP3 TLE3 TLK1 TLX3 TMEM250 TMEM98 TNFRSF6B TNIK
TNIP1 TNIP2 TNPO1 TNRC18 TONSL TOP1 TOP2A TOP2B TOP3A TOPORS TOX3 TP53BP1 TP53BP2 TP63 TPRN TPT1 TRERF1 TRIB3 TRIM24 TRIM26 TRIM33 TRIM41 TRIM65 TRIM8 TRIP4
TRMT6 TRPS1 TSEN34 TSHZ3 TSLIG3B TSN TSNAX TSPYL1 TTC4 TTF1 TULP3 TXK TXNRD1 TXNRD3 U2SURP UACA UBA6 UBASH3A UBE2O UBE2QL1 UBE2Z UBLCP1 UBN1 UBP1 UBQLN1
UBQLN4 UBR4 UBXN7 UCHL5 UHMK1 UHRF2 UIMC1 UNG UPF3B UPRT URI1 UROD USB1 USF1 USP1 USP11 USP24 USP28 USP3 USP4 USP45 USP48 VCP VEZF1 VEZT
VGLL1 VIRMA VRK3 VWA5A VWCE WAC WAPL WASHC4 WBP2 WBP4 WDHD1 WDR18 WDR26 WDR3 WDR33 WDR43 WDR55 WDR5B WDR77 WEE2 WRN WT1 WTAP WWOX XAB2
XAF1 XPA XPC XPO1 XPO4 XPO5 XPO6 XPOT XRCC5 XRCC6 XRN2 XRRA1 YAP1 YEATS4 YY1 ZBED4 ZBED8 ZBTB1 ZBTB10 ZBTB11 ZBTB20 ZBTB21 ZBTB25 ZBTB33 ZBTB35
ZBTB38 ZBTB4 ZBTB42 ZBTB8B ZC3H11A ZC3H12A ZC3H12D ZC3H13 ZC3H4 ZCCHC8 ZCRB1 ZEB1 ZEB2 ZFHX3 ZFP28 ZFP91 ZFPM2 ZHX2 ZIC1 ZKSCAN4 ZKSCAN7 ZMYM2 ZMYM3 ZMYND8 ZNF12
ZNF148 ZNF16 ZNF184 ZNF212 ZNF214 ZNF217 ZNF22 ZNF226 ZNF227 ZNF235 ZNF260 ZNF281 ZNF300 ZNF318 ZNF335 ZNF354C ZNF366 ZNF383 ZNF394 ZNF395 ZNF410 ZNF423 ZNF436 ZNF451 ZNF462
ZNF470 ZNF512B ZNF521 ZNF554 ZNF584 ZNF593 ZNF605 ZNF609 ZNF613 ZNF622 ZNF623 ZNF629 ZNF639 ZNF653 ZNF674 ZNF692 ZNF699 ZNF7 ZNF771 ZNF84 ZNF892 ZRANB2 ZRANB3 ZSCAN26 ZSCAN30
ZUP1

Genes annotated directly: is active in, IBA (68):
ZBTB37, ZNF829, SAAL1, PWWP2B, ZMIZ1, ZMIZ2, SPIN1, MTA3, MYNN, ZBTB26, CENPN, OAS2, ZBTB17, TRMT10C, GRAP, PSME1, ANKLE1, MDM4, ZBTB32, LOC100299757, MACROD1, ZBTB39, DTX4, MTA1, TRMT10A,
RAD23B, A0A3Q1NKE0, ZBTB2, LOC101906318, TRIM45, RBM48, OAS1Y, OASL, SPIN2, SUGP2, ZBTB6, SMUG1, ZBTB34, ZBTB24, EID2, OAS1X, ESRP1, RAD23A, ZNF134, TRMT10B, PSME2, LOC508834, A0A3Q1LTK1, BUB3, RPS6KA6,
NASP, GPATCH11, G3X6P7, LOC788414, A0A3Q1LND7, DTX1, RPS6KB2, ZNF711, F1MPZ4, NPM2, FAM124B, LOC101905014, RNPS1, LOC101906134, TRIM56, PPHLN1, NPM3, BCL6

Genes annotated directly: is active in, IBA | located in, IEA (53):
- ALKBH3 (alkB homolog 3, alpha-ketoglutarate dependent dioxygenase)
- ANKRD12 (ankyrin repeat domain 12)
- ARGLU1 (arginine and glutamate rich 1)
- ARID1A (AT-rich interaction domain 1A)
- ARID1B (AT-rich interaction domain 1B)
- ASH1L (ASH1 like histone lysine methyltransferase)
- CCDC106 (coiled-coil domain containing 106)
- CEP162 (centrosomal protein 162)
- CMIP (c-Maf inducing protein)
- DTX2 (deltex E3 ubiquitin ligase 2)
- DTX3L (deltex E3 ubiquitin ligase 3L)
- E1BCL3
- FAAP100 (FA core complex associated protein 100)
- GRAP2 (GRB2 related adaptor protein 2)
- HEMGN (hemogen)
- HEXIM1 (HEXIM P-TEFb complex subunit 1)
- HEXIM2 (HEXIM P-TEFb complex subunit 2)
- HNRNPAB (heterogeneous nuclear ribonucleoprotein A/B)
- HNRNPF (heterogeneous nuclear ribonucleoprotein F)
- HOXB4 (homeobox B4)
- IBTK (inhibitor of Bruton tyrosine kinase)
- IL37 (interleukin 37)
- LIN9 (lin-9 DREAM MuvB core complex component)
- LOC540405 (heterogeneous nuclear ribonucleoprotein F-like)
- MAML1 (mastermind like transcriptional coactivator 1)
- MAML2 (mastermind like transcriptional coactivator 2)
- MBNL1 (muscleblind like splicing regulator 1)
- MIER3 (MIER family member 3)
- MINDY1 (MINDY lysine 48 deubiquitinase 1)
- MLLT11 (MLLT11 transcription factor 7 cofactor)
- MYCT1 (MYC target 1)
- PALB2 (partner and localizer of BRCA2)
- PCBD1 (pterin-4 alpha-carbinolamine dehydratase 1)
- PCBP1 (poly(rC) binding protein 1)
- PML (PML nuclear body scaffold)
- PPM1G (protein phosphatase, Mg2+/Mn2+ dependent 1G)
- PPP4R3A (protein phosphatase 4 regulatory subunit 3A)
- PPP4R3B (protein phosphatase 4 regulatory subunit 3B)
- PRR14 (proline rich 14)
- RBM12 (RNA binding motif protein 12)
- RNASEH2B (ribonuclease H2 subunit B)
- RPS6KB1 (ribosomal protein S6 kinase B1)
- SIRT1 (sirtuin 1)
- SNRNP48 (small nuclear ribonucleoprotein U11/U12 subunit 48)
- SPDYA (speedy/RINGO cell cycle regulator family member A)
- SREK1 (splicing regulatory glutamic acid and lysine rich protein 1)
- TAF1D (TATA-box binding protein associated factor, RNA polymerase I subunit D)
- TARDBP (TAR DNA binding protein)
- THAP11 (THAP domain containing 11)
- TRIM68 (tripartite motif containing 68)
- ZBTB12 (zinc finger and BTB domain containing 12)
- ZBTB14 (zinc finger and BTB domain containing 14)
- ZC3H8 (zinc finger CCCH-type containing 8)

Genes annotated directly: located in, IEA | is active in, IBA (5):
- INIP (INTS3 and NABP interacting protein)
- MIER2 (MIER family member 2)
- MINDY2 (MINDY lysine 48 deubiquitinase 2)
- NOC2L (NOC2 like nucleolar associated transcriptional repressor)
- NPM1 (nucleophosmin 1)

Genes annotated directly: located in, IEA; ISS (9):
- APEX1 (apurinic/apyrimidinic endodeoxyribonuclease 1)
- NCBP2 (nuclear cap binding protein subunit 2)
- SRRT (serrate, RNA effector molecule)
- WDR12 (WD repeat domain 12)
- MRNIP (MRN complex interacting protein)
- EXOSC9 (exosome component 9)
- DDX55 (DEAD-box helicase 55)
- TRMT112 (tRNA methyltransferase activator subunit 11-2)
- CPSF6 (cleavage and polyadenylation specific factor 6)

Genes annotated directly: located in, ISS; IEA (17):
- STRN3 (striatin 3)
- HSF1 (heat shock transcription factor 1)
- RBM7 (RNA binding motif protein 7)
- COPS9 (COP9 signalosome subunit 9)
- BUD23 (BUD23 rRNA methyltransferase and ribosome maturation factor)
- PAK1 (p21 (RAC1) activated kinase 1)
- MAEA (macrophage erythroblast attacher, E3 ubiquitin ligase)
- MYC (MYC proto-oncogene, bHLH transcription factor)
- TRIP12 (thyroid hormone receptor interactor 12)
- RBM4 (RNA binding motif protein 4)
- AK6 (adenylate kinase 6)
- JMJD6 (jumonji domain containing 6, arginine demethylase and lysine hydroxylase)
- NUTF2 (nuclear transport factor 2)
- RNF169 (ring finger protein 169)
- RTCA (RNA 3'-terminal phosphate cyclase)
- FYTTD1 (forty-two-three domain containing 1)
- RNF112 (ring finger protein 112)

Genes annotated directly: located in, ISS (6):
ZPR1 SRSF1 SMN2 FAM76A RPL11 NDUFA13

Identifier: GO:0005654
Parent terms: is a cellular anatomical structure; part of nuclear lumen
Child terms with annotated genes: histone deacetylase complex (55); nuclear pre-replicative complex (2); transcription elongation factor complex (46); nuclear body (530); DNA replication preinitiation complex (10); histone methyltransferase complex (55); nuclear DNA-directed RNA polymerase complex (67)
